Organism: Homo sapiens
Source: Enrichr library HuBMAP ASCT plus B augmented w RNAseq Coexpression
Set type: marker genes of a cell type
Resource: https://hubmapconsortium.github.io/ccf-asct-reporter/

Genes (99):
- CD93 (CD93 molecule)
- CPA3 (carboxypeptidase A3)
- C3AR1 (complement C3a receptor 1)
- RFX8 (regulatory factor X8)
- MS4A4A (membrane spanning 4-domains A4A)
- CEBPE (CCAAT enhancer binding protein epsilon)
- AZU1 (azurocidin 1)
- PRAM1 (PML-RARA regulated adaptor molecule 1)
- EMILIN2 (elastin microfibril interfacer 2)
- CD33 (CD33 molecule)
- CRYBB1 (crystallin beta B1)
- GBGT1 (globoside alpha-1,3-N-acetylgalactosaminyltransferase 1 (FORS blood group))
- IGLL1 (immunoglobulin lambda like polypeptide 1)
- TRPC2 (transient receptor potential cation channel subfamily C member 2 (pseudogene))
- NXF3 (nuclear RNA export factor 3)
- DEFA4 (defensin alpha 4)
- TFEC (transcription factor EC)
- MPO (myeloperoxidase)
- NLRP3 (NLR family pyrin domain containing 3)
- ENG (endoglin)
- DOK3 (docking protein 3)
- ATP8B4 (ATPase phospholipid transporting 8B4 (putative))
- LYL1 (LYL1 basic helix-loop-helix family member)
- CEACAM4 (CEA cell adhesion molecule 4)
- ERG (ETS transcription factor ERG)
- NRROS (negative regulator of reactive oxygen species)
- PLD4 (phospholipase D family member 4)
- PRSS57 (serine protease 57)
- ANPEP (alanyl aminopeptidase, membrane)
- APOBR (apolipoprotein B receptor)
- FCER1G (Fc epsilon receptor Ig)
- CD300C (CD300c molecule)
- CTSG (cathepsin G)
- SUCNR1 (succinate receptor 1)
- PIK3R6 (phosphoinositide-3-kinase regulatory subunit 6)
- MAN2B1 (mannosidase alpha class 2B member 1)
- TRPV2 (transient receptor potential cation channel subfamily V member 2)
- HK3 (hexokinase 3)
- CD34 (CD34 molecule)
- ITGA5 (integrin subunit alpha 5)
- LMO2 (LIM domain only 2)
- SPI1 (Spi-1 proto-oncogene)
- P2RX1 (purinergic receptor P2X 1)
- TMIGD3 (transmembrane and immunoglobulin domain containing 3)
- BTK (Bruton tyrosine kinase)
- GRN (granulin precursor)
- IRAK3 (interleukin 1 receptor associated kinase 3)
- CLEC5A (C-type lectin domain containing 5A)
- PRTN3 (proteinase 3)
- OSCAR (osteoclast associated Ig-like receptor)
- GYPC (glycophorin C (Gerbich blood group))
- SCARF1 (scavenger receptor class F member 1)
- PRG3 (proteoglycan 3, pro eosinophil major basic protein 2)
- GNAI2 (G protein subunit alpha i2)
- ELANE (elastase, neutrophil expressed)
- RNASE3 (ribonuclease A family member 3)
- PTGS1 (prostaglandin-endoperoxide synthase 1)
- SPNS3 (SPNS lysolipid transporter 3, sphingosine-1-phosphate (putative))
- FLT3 (fms related receptor tyrosine kinase 3)
- BST1 (bone marrow stromal cell antigen 1)
- CALR (calreticulin)
- LAIR1 (leukocyte associated immunoglobulin like receptor 1)
- SIGLEC22P (sialic acid binding Ig like lectin 22, pseudogene)
- MCEMP1 (mast cell expressed membrane protein 1)
- STAB1 (stabilin 1)
- FCGR1A (Fc gamma receptor Ia)
- RPS2P52 (ribosomal protein S2 pseudogene 52)
- HLX (H2.0 like homeobox)
- CYTL1 (cytokine like 1)
- FERMT3 (FERM domain containing kindlin 3)
- AIF1 (allograft inflammatory factor 1)
- CARD9 (caspase recruitment domain family member 9)
- RAB44 (RAB44, member RAS oncogene family)
- CFD (complement factor D)
- CD300LF (CD300 molecule like family member f)
- CCL23 (C-C motif chemokine ligand 23)
- TYROBP (transmembrane immune signaling adaptor TYROBP)
- NCF4 (neutrophil cytosolic factor 4)
- RETN (resistin)
- LGALS9 (galectin 9)
- CSF2RB (colony stimulating factor 2 receptor subunit beta)
- TPSAB1 (tryptase alpha/beta 1)
- PRG2 (proteoglycan 2, pro eosinophil major basic protein)
- TIFAB (TIFA inhibitor)
- FES (FES proto-oncogene, tyrosine kinase)
- FCGRT (Fc gamma receptor and transporter)
- MS4A3 (membrane spanning 4-domains A3)
- CSF3R (colony stimulating factor 3 receptor)
- CLEC11A (C-type lectin domain containing 11A)
- COL23A1 (collagen type XXIII alpha 1 chain)
- SIGLEC17P (sialic acid binding Ig like lectin 17, pseudogene)
- TPSD1 (tryptase delta 1)
- RNASE2 (ribonuclease A family member 2)
- SIGLEC12 (sialic acid binding Ig like lectin 12)
- BPI (bactericidal permeability increasing protein)
- CD4 (CD4 molecule)
- PLXND1 (plexin D1)
- LTC4S (leukotriene C4 synthase)
- GPR84 (G protein-coupled receptor 84)

Gene set: Granulocyte-Macrophage Progenitor Cell (Gmp) (id:259)
